negative regulation of signal transduction (GO:0009968)
Homo sapiens, miEAA, GO Annotations mature

microRNAs (1):
- hsa-miR-181b-5p
